decreased cellular biotin level
Schizosaccharomyces pombe, PomBase single-locus phenotype annotations

A cell phenotype observed in the vegetative growth phase of the life cycle in which the amount of biotin measured in the cell is lower than normal.

Identifier: FYPO:0006971
Synonyms: decreased cellular biotin level during vegetative growth; reduced cellular biotin level
Parent terms: is a decreased level of substance in cell during vegetative growth

Genes whose perturbation gives this phenotype (1):
- cwh43 (glycosylceramide biosynthesis protein): cwh43-G753R (amino_acid_mutation, Not assayed or wild type, Other) PMID:30072439
